# G25079LO

Organism: Homo sapiens
Source: Enrichr library GlyGen Glycosylated Proteins 2022
Set type: proteins carrying a glycan
Resource: https://www.glygen.org/

Genes (15):
- COL12A1 (collagen type XII alpha 1 chain)
- COL6A2 (collagen type VI alpha 2 chain)
- HYOU1 (hypoxia up-regulated 1)
- IGF2R (insulin like growth factor 2 receptor)
- ITGA6 (integrin subunit alpha 6)
- ITGAV (integrin subunit alpha V)
- ITGB1 (integrin subunit beta 1)
- LAMP1 (lysosome associated membrane protein 1)
- LAMP2 (lysosome associated membrane protein 2)
- PLOD3 (procollagen-lysine,2-oxoglutarate 5-dioxygenase 3)
- PSAP (prosaposin)
- PTGS2 (prostaglandin-endoperoxide synthase 2)
- PXDN (peroxidasin)
- SSR1 (signal sequence receptor subunit 1)
- VTN (vitronectin)
